Organism: Homo sapiens
Source: ChEA3 tissue library, prostate
Content: genes co-expressed with the factor in samples of this tissue

Co-expressed genes (300):
TATDN2P3, ALX1, OR6K2, OR1F2P, ATP6V0CP3, SGCG, ALPK2, BEX1, TCEAL7, SKA1, LINC02693, XXBAC-BPG116M5.17, OR6K3, TGFBI, RP11-501C14.7, KIF2C, ATAD2, RRM1, KIF20B, CALU, RECQL, CDCA5, RHEBL1, CDH2, PSMC3IP,
RPS24, BUD31, SLC17A9, CCR10, RCN3, DIAPH3, CANX, ASB1, BLM, STC2, RBL1, E2F7, CDC25C, KIF11, LOX, CNOT6LP1, DEK, CEP120, CMKLR2, KIF4A, DTYMK, ASF1B, THG1L, TOP2A, NCAPG,
RPP30, IGF2BP1, C8orf88, SMC2, PSIP1, MND1, RPLP0, RFC4, ALDH1L2, WARS1, CTB-63M22.1, RPL24P2, TAF2, FGF2, KIF24, EIF2S2, RP11-453O22.1, USP1, CARS1, CTD-2545G14.7, RPS6, HMGB2, MTBP, RFWD3, SNRPB,
ENO1, C8orf76, GTSE1, C9orf40, CKLF-CMTM1, NCAPG2, AC009238.6, GARS1, TK1, SLC43A3, RP11-339B21.8, MGME1, SLC3A2, APCDD1L, AHRR, GOT1, C4orf46, POGLUT2, RRM2, TRIM59, C5orf34, EIF3A, YARS1, ANP32B, RP11-686D22.3,
POLD3, PCGF6, PEA15, KIF18A, EXOSC5, XKR3, TMSB15B, RPS23P8, NDC80, CTD-2228K2.1, TEX30, RAD51, SPDL1, TXNL4B, PCNA, SRP68P2, POLA2, FEN1, DERL1, SLC25A5, RP11-14K2.1, YIPF5, FBXO5, YEATS4, MELK,
ERLIN1, LCE1B, CLSPN, HMGN2, RAB33A, HCCS, ANXA2P1, GPR19, ASPHD2, CTD-2192J16.15, HSPA13, SAE1, PTPDC1, CRCP, TCF19, SLF1, HAUS6, GNPDA1, AURKA, CDK4, RAE1, PHGDH, TOP3A, SNX24, BIRC5,
UCK1, UBLCP1, NUP62CL, SPX, ASNS, HMSD, POLE3, RP11-343C2.11, RBBP7, MTHFD2, CHEK1, FANCI, H2AC10P, PPIF, EIF1, AP2M1, NTAQ1, CHCHD3, NCAPD2, FN3KRP, TPX2, MAD2L1, FDXR, NPM1, RPS23,
ZNF622, NUP85, ACP1, SGTB, SUV39H1, UBE2S, CEP57, RHOBTB3, NKX2-6, CWF19L1, HMGN2P8, TTK, UIMC1, PTTG1, GPX8, C1DP1, CDC45, FANCB, MCMBP, CDCA8, KIF23, EMC8, ELK1, PLK4, WRAP53,
ABITRAM, MCM2, TEDC2, RTF2, THAP10, DCK, RP11-101E3.5, PLRG1, POLR1E, RPL36AP53, CEP55, MTFR2, MAFG, NEIL3, KIF20A, DTD1, COMMD4, MYBL2, TFAM, CHAF1B, PIH1D2, TOR1A, RPA1, XRCC4, SCRN1,
YKT6, RPS14, UBE2A, RPL26P30, CENPM, WDR5, PSMB7, EIF5A2, CLPTM1L, CGAS, SARS1, HOXC8, CCDC89, AURKB, CDC23, CCNB1, E2F1, SMC4, LCE1C, FNDC8, NPM1P9, MRPL28, TMEM250, PPP2CA, TRAIP,
CEP78, ANLN, SGO2, RNASEH2A, RPS9, PSMG2, RPA2, PHF5A, CSTF2, C18orf54, BORCS8-MEF2B, ZMYND19, GAS2L3, GTF3C5, MKI67, HDGFP1, NAT14, HAUS6P3, CCNA2, NXT1, RPS24P7, TBC1D31, XRCC3, MOSPD1, CDK5RAP1,
NUDT1, MRM2, VPS26A, PKN3, CCNB2, BUB3, SAC3D1, MASTL, RP9, CENPW, RACK1, CDK7, THOC3, MAD1L1, AKIP1, MTHFD1L, FAM47B, PRIM1, CYCSP39, CENPH, PSAT1, CDT1, CLTA, CHLSN, ISL2

Transcription factor: LHX3 (LIM homeobox 3)
